Organism: Drosophila melanogaster
Source: Alliance of Genome Resources disease annotations
Evidence codes: IEA electronic annotation

Associated genes (3):
- Sb (Stubble): implicated via orthology, IEA based on TMPRSS15 (Hsa)
- CG13744 (uncharacterized protein): implicated via orthology, IEA based on TMPRSS15 (Hsa)
- CG8170 (uncharacterized protein): implicated via orthology, IEA based on TMPRSS15 (Hsa)

Disease: enterokinase deficiency
An intestinal disease characterized by early-onset failure to thrive, edema, hypoproteinemia, diarrhea and fat malabsorption that has material basis in homozygous or compound heterozygous mutation in the TMPRSS15 gene on chromosome 21q21.1.
Identifier: DOID:0111667
Synonyms: congenital enterokinase deficiency; congenital enteropathy due to enteropeptidase deficiency; deficiency of enteropeptidase; enteropeptidase deficiency; TMPRSS15-RELATED CONDITION; TMPRSS15-RELATED DISORDERS
Parent terms: is a autosomal recessive disease; is a intestinal disease; is a inherited metabolic disorder
